growth plate cartilage chondrocyte differentiation
Mus musculus, Gene Ontology annotations

The process in which a chondroblast acquires specialized structural and/or functional features of a chondrocyte that will contribute to the growth of a bone. A chondrocyte is a polymorphic cell that forms cartilage.

Identifier: GO:0003418
Parent terms: is a chondrocyte differentiation involved in endochondral bone morphogenesis; part of growth plate cartilage development
Child terms with annotated genes: growth plate cartilage chondrocyte morphogenesis (1); growth plate cartilage chondrocyte development (8)
Aspect: biological process
Evidence codes: IMP mutant phenotype

Genes annotated directly (2):
- Atf2 (activating transcription factor 2): involved in, IMP PMID:18638549
- Nppc (natriuretic peptide type C): involved in, IMP PMID:11259675

Further genes annotated to more specific terms (9):
- Ctdspl2 (CTD small phosphatase like 2)
- Rarg (retinoic acid receptor, gamma)
- Cst5 (cystatin D)
- Ext1 (exostosin glycosyltransferase 1)
- Sox9 (SRY (sex determining region Y)-box 9)
- Tgfbr2 (transforming growth factor, beta receptor II)
- Poc1a (POC1 centriolar protein A)
- Col27a1 (collagen, type XXVII, alpha 1)
- Matn1 (matrilin 1, cartilage matrix protein)
